Set: esrd
Species: Homo sapiens
Database: Harmonizome dataset GeneRIF Biological Term Annotations
Description: Conditions in which the KIDNEYS perform below the normal level for more than three months. Chronic kidney insufficiency is classified by five stages according to the decline in GLOMERULAR FILTRATION RATE and the degree of kidney damage (as measured by the level of PROTEINURIA). The most severe form is the end-stage renal disease (CHRONIC KIDNEY FAILURE). (Kidney Foundation: Kidney Disease Outcome Quality Initiative, 2002). The end-stage of CHRONIC RENAL INSUFFICIENCY. It is characterized by the severe irreversible kidney damage (as measured by the level of PROTEINURIA) and the reduction in GLOMERULAR FILTRATION RATE to less than 15 ml per min (Kidney Foundation: Kidney Disease Outcome Quality Initiative, 2002). These patients generally require HEMODIALYSIS or KIDNEY TRANSPLANTATION. (Experimental Factor Ontology, EFO_0003884)
Set type: biological term
Association: gene-biological term associations from literature-supported statements describing functions of genes
Measurement: association by literature curation

Genes (65):
- ACE (angiotensin I converting enzyme)
- ADD1 (adducin 1)
- ADIPOQ (adiponectin, C1Q and collagen domain containing)
- AGTR1 (angiotensin II receptor type 1)
- APOE (apolipoprotein E)
- BTBD9 (BTB domain containing 9)
- CAT (catalase)
- CCL2 (C-C motif chemokine ligand 2)
- CCL5 (C-C motif chemokine ligand 5)
- CCR5 (C-C motif chemokine receptor 5)
- CNDP1 (carnosine dipeptidase 1)
- COL4A3 (collagen type IV alpha 3 chain)
- COL4A4 (collagen type IV alpha 4 chain)
- COL4A5 (collagen type IV alpha 5 chain)
- CRP (C-reactive protein)
- DUP2Q31.1 (Chromosome 2q31.1 duplication syndrome)
- EDN1 (endothelin 1)
- EFNB2 (ephrin B2)
- ENPP1 (ectonucleotide pyrophosphatase/phosphodiesterase 1)
- FAS (Fas cell surface death receptor)
- FCGR3B (Fc gamma receptor IIIb)
- FGB (fibrinogen beta chain)
- FGF23 (fibroblast growth factor 23)
- FOLH1 (folate hydrolase 1)
- GHRL (ghrelin and obestatin prepropeptide)
- GSTA1 (glutathione S-transferase alpha 1)
- GSTM1 (glutathione S-transferase mu 1)
- GSTP1 (glutathione S-transferase pi 1)
- IL10 (interleukin 10)
- IL17A (interleukin 17A)
- IL17RA (interleukin 17 receptor A)
- IL1A (interleukin 1 alpha)
- IL1B (interleukin 1 beta)
- IL1RN (interleukin 1 receptor antagonist)
- IL4 (interleukin 4)
- IL6 (interleukin 6)
- INVS (inversin)
- KL (klotho)
- KLK1 (kallikrein 1)
- MIF (macrophage migration inhibitory factor)
- MMP1 (matrix metallopeptidase 1)
- MTHFR (methylenetetrahydrofolate reductase)
- MTOR (mechanistic target of rapamycin kinase)
- MYH9 (myosin heavy chain 9)
- NOS3 (nitric oxide synthase 3)
- NOTCH1 (notch receptor 1)
- NPHP3 (nephrocystin 3)
- NPPA (natriuretic peptide A)
- NPPB (natriuretic peptide B)
- NPY2R (neuropeptide Y receptor Y2)
- PAX2 (paired box 2)
- PKD1 (polycystin 1, transient receptor potential channel interacting)
- PKD2 (polycystin 2, transient receptor potential cation channel)
- PON1 (paraoxonase 1)
- PPARG (peroxisome proliferator activated receptor gamma)
- PRKCB (protein kinase C beta)
- SHC1 (SHC adaptor protein 1)
- SLC19A1 (solute carrier family 19 member 1)
- SLC22A2 (solute carrier family 22 member 2)
- SPP1 (secreted phosphoprotein 1)
- TLR2 (toll like receptor 2)
- TLR4 (toll like receptor 4)
- TNNI3 (troponin I3, cardiac type)
- VDR (vitamin D receptor)
- VEGFA (vascular endothelial growth factor A)
